GO term: post-transcriptional gene silencing
Species: Macaca mulatta
Database: Gene Ontology annotations
Description: The inactivation of gene expression that occurs after transcription.
Identifier: GO:0016441
Synonyms: posttranscriptional gene silencing; PTGS
Parent terms: is a post-transcriptional regulation of gene expression; is a negative regulation of gene expression
Child terms with annotated genes: regulatory ncRNA-mediated post-transcriptional gene silencing (28); target-directed miRNA degradation (4)
Aspect: biological process
Evidence codes: IBA biological aspect of ancestor; IEA electronic annotation

Genes annotated directly (1):
- ENDOU (endonuclease, poly(U) specific): involved in, IBA; IEA

Genes annotated directly: involved in, IEA (4):
- PUM1 (pumilio RNA binding family member 1)
- ELAVL1 (ELAV like RNA binding protein 1)
- DICER1 (dicer 1, ribonuclease III)
- GIGYF2 (GRB10 interacting GYF protein 2)

Further genes annotated to more specific terms (31):
AGO1, AGO2, AGO3, AGO4, AJUBA, CNOT1, CNOT6, CNOT7, CNOT8, DHX9, EIF4G1, EIF6, ELOB, ELOC, F6XRN0, GTSF1, HELZ, HELZ2, LIMD1, MOV10, MOV10L1, PIWIL1, PIWIL2, TENT2, TNRC6A,
TNRC6B, TNRC6C, TRIM71, WTIP, XPO5, ZFP36
